Organism: Mus musculus
Source: Enrichr library MGI Mammalian Phenotype 2017
Set type: genes associated with a phenotype

Genes (12):
Mark2, Ptprs, Ddr2, Irs2, CSHL1, Slc6a3, Serp1, Ghrhr, Hmx2, Mbd5, Hmx3, Insm1

Gene set: MP:0005361 small pituitary gland
